# delayed pancreas regeneration

Organism: Mus musculus
Source: Mouse Genome Informatics, Mammalian Phenotype annotations of single-gene genotypes

late onset of the renewal, repair, and/or regrowth of pancreatic tissue following injury or disease

Genes whose perturbation gives this phenotype (1):
- Sycn (syncollin): Sycn<tm1Rja>/Sycn<tm1Rja> PMID:11839820

Identifier: MP:0031325
Synonyms: delayed pancreatic regeneration
Parent terms: is a abnormal pancreas regeneration
